Disease: immunodeficiency 32A
Species: Rattus norvegicus
Database: Alliance of Genome Resources disease annotations
Description: A dendritic cell deficiency characterized by marked loss of CD11C-positive/CD1C dendritic cells and increased susceptibility to mycobacterial infections that has material basis in heterozygous mutation in the IRF8 gene on chromosome 16q24.1.
Identifier: DOID:0111986
Synonyms: CD11C-POSITIVE/CD1C-POSITIVE DENDRITIC CELL DEFICIENCY, AUTOSOMAL DOMINANT; IMD32A; IMMUNODEFICIENCY 32A, MYCOBACTERIOSIS, AUTOSOMAL DOMINANT; IRF8 deficiency, autosomal dominant; Mendelian susceptibility to mycobacterial diseases due to partial interferon regulatory factor 8 deficiency; Mendelian susceptibility to mycobacterial diseases due to partial IRF8 deficiency
Parent terms: is a autosomal dominant disease; is a dendritic cell deficiency
Evidence codes: IEA electronic annotation

Associated genes (1):
- Irf8 (interferon regulatory factor 8): implicated via orthology, IEA based on IRF8 (Hsa)
